# Human adenovirus 67 E4 ORF3

Organism: Homo sapiens
Source: Enrichr library Virus-Host PPI P-HIPSTer 2020
Set type: human proteins that interact, or are predicted to interact, with a virus or viral protein
Resource: http://phipster.org/

Genes (19):
- APP (amyloid beta precursor protein)
- B2M (beta-2-microglobulin)
- CD8A (CD8 subunit alpha)
- CSNK2A1 (casein kinase 2 alpha 1)
- CTNNB1 (catenin beta 1)
- EGFR (epidermal growth factor receptor)
- ELAVL1 (ELAV like RNA binding protein 1)
- ESR1 (estrogen receptor 1)
- FN1 (fibronectin 1)
- GRB2 (growth factor receptor bound protein 2)
- NPM1 (nucleophosmin 1)
- PFAS (phosphoribosylformylglycinamidine synthase)
- SRC (SRC proto-oncogene, non-receptor tyrosine kinase)
- SREK1 (splicing regulatory glutamic acid and lysine rich protein 1)
- STAT1 (signal transducer and activator of transcription 1)
- STAT3 (signal transducer and activator of transcription 3)
- SUMO2 (small ubiquitin like modifier 2)
- TP53 (tumor protein p53)
- VCAM1 (vascular cell adhesion molecule 1)
